microRNA set: C2cd3
Species: Mus musculus
Database: miEAA, miRTarBase mature

microRNAs (2):
- mmu-miR-374c-5p
- mmu-miR-875-5p
